Listeria seeligeri: curated Gene Ontology annotations
Source: UniProt-GOA
Evidence codes: ISS sequence or structural similarity

extracellular region (cellular component, GO:0005576)
- lso (Seeligeriolysin): located in, ISS

host cell plasma membrane (cellular component, GO:0020002)
- lso: located in, ISS
